Relations of Homo sapiens DMRTC1 in curated interaction databases, through Pathway Commons

DMRTC1 interacts with PTPN11 (IntAct/BioGRID) [PMID 27229929]; SIN3A (IntAct/BioGRID) [PMID 21653829].